Organism: Homo sapiens
Source: miEAA, NPInter mature

microRNAs (1):
- hsa-miR-217-5p

microRNA set: CRNDE
